# pyrimidine deoxyribonucleotide catabolic process

Organism: Homo sapiens
Source: Harmonizome dataset GO Biological Process Annotations 2025
Set type: biological process
Association: gene-biological process associations from curated gene annotations
Measurement: association by literature curation

The chemical reactions and pathways resulting in the breakdown of a pyrimidine deoxyribonucleotide, a compound consisting of nucleoside (a pyrimidine base linked to a deoxyribose sugar) esterified with a phosphate group at either the 3' or 5'-hydroxyl group of the sugar. (Gene Ontology, GO_0009223)

Genes (13):
NT5M, NT5C, NEIL1, DCTPP1, MBD4, DUT, TDG, SMUG1, NTHL1, UPP2, UNG, OGG1, NEIL2

Link: http://amigo.geneontology.org/amigo/term/GO:0009223
